# negative regulation of cell proliferation in midbrain

Organism: Macaca mulatta
Source: Gene Ontology annotations
Aspect: biological process
Evidence codes: IEA electronic annotation

Any process that stops, prevents or reduces the frequency, rate or extent of cell proliferation in midbrain.

Genes annotated directly (1):
- WNT5A (Wnt family member 5A): involved in, IEA

Identifier: GO:1904934
Synonyms: down regulation of cell proliferation in mesencephalon; down regulation of cell proliferation in midbrain; down-regulation of cell proliferation in mesencephalon; down-regulation of cell proliferation in midbrain; downregulation of cell proliferation in mesencephalon; downregulation of cell proliferation in midbrain
Parent terms: is a regulation of cell proliferation in midbrain; is a negative regulation of neural precursor cell proliferation
Regulates: negatively regulates cell proliferation in midbrain
